Organism: Gallus gallus
Source: Gene Ontology annotations
Aspect: biological process
Evidence codes: IBA biological aspect of ancestor; IEA electronic annotation

Genes annotated directly (4):
- ICK (intestinal cell kinase): involved in, IBA; IEA
- IFT46: involved in, IEA; IBA
- IFT70A: involved in, IBA; IEA
- IFT81: involved in, IEA; IBA

Genes annotated directly: involved in, IEA (6):
IFT74, IFT122, WDR60, IFT27, WDR35, HSPB11

Genes annotated directly: involved in, IBA (8):
IFT172 IFT52 IFT57 IFT88 LCA5 LCA5L TRAF3IP1 WDR34

Further genes annotated to more specific terms (14):
CEP131, DYL1, DYL2, DYNC2LI1, GRK2, IFT140, IFT43, LOC100858984, LOC107051449, PCM1, SSX2IP, TCTEX1D2, TTC21B, WDR19

GO term: intraciliary transport
The bidirectional movement of large protein complexes along microtubules within a cilium, mediated by motor proteins.
Identifier: GO:0042073
Synonyms: intraflagellar transport; intraflagellar transport involved in cilium organization; intraflagellar transport involved in microtubule-based flagellum organisation
Parent terms: is a transport along microtubule; part of cilium organization
Child terms with annotated genes: intraciliary anterograde transport (5); intraciliary retrograde transport (17); intraciliary transport involved in cilium assembly (6)
